Organism: Homo sapiens
Source: Enrichr library Rummagene signatures
Set type: gene sets mined from supplementary tables of open-access papers
Resource: https://rummagene.com/

Labelled up (11):
NGF, NRARP, PAX6, SNAI2, TCEAL1, TCF7, TEAD3, TRIP6, TXK, VWC2L, ZNF394

Set: PMC6547541-13059 2019 1713 MOESM2 ESM.xlsx-PageRank UP-Unnamed 51
Study: PMC6547541
